Organism: Gallus gallus
Source: miRDB v6.0
Method: targets predicted by MirTarget, scored from 50 to 100; a score above 80 is most likely real

Predicted targets, score 80 to 90 (52):
- ACTR1A (ARP1 actin-related protein 1 homolog A, centractin alpha)
- ADAMTS15 (ADAM metallopeptidase with thrombospondin type 1 motif, 15)
- AKAP9 (A-kinase anchoring protein 9)
- ARCN1 (archain 1)
- ARL14EP (ADP ribosylation factor like GTPase 14 effector protein)
- ATAD5 (ATPase family, AAA domain containing 5)
- CA12 (carbonic anhydrase 12)
- CECR1 (cat eye syndrome chromosome region, candidate 1)
- CREB3L2 (cAMP responsive element binding protein 3 like 2)
- CYP4B7 (cytochrome P450, family 4, subfamily B, polypeptide 7)
- DLG1 (discs large MAGUK scaffold protein 1)
- EIF4G1 (eukaryotic translation initiation factor 4 gamma 1)
- FAM179B (family with sequence similarity 179 member B)
- FARP1 (FERM, ARH/RhoGEF and pleckstrin domain protein 1)
- GPRC5B (G protein-coupled receptor class C group 5 member B)
- HOXD11 (homeobox D11)
- KDF1 (keratinocyte differentiation factor 1)
- KIAA1328 (KIAA1328)
- KSR2 (kinase suppressor of ras 2)
- LOC419888 (bile acid receptor-like)
- LRRTM3 (leucine rich repeat transmembrane neuronal 3)
- MTMR9 (myotubularin related protein 9)
- MTSS1L (MTSS1L, I-BAR domain containing)
- MYH9 (myosin, heavy chain 9, non-muscle)
- NAV2 (neuron navigator 2)
- NCOA3 (nuclear receptor coactivator 3)
- NF1 (neurofibromin 1)
- NF2 (neurofibromin 2)
- NFATC1 (nuclear factor of activated T-cells 1)
- NT5C1A (5'-nucleotidase, cytosolic IA)
- PAK2 (p21 (RAC1) activated kinase 2)
- PLEKHO2 (pleckstrin homology domain containing O2)
- RALGAPA1 (Ral GTPase activating protein catalytic alpha subunit 1)
- RGS13 (regulator of G-protein signaling 13)
- RNF32 (ring finger protein 32)
- RNPC3 (RNA binding region (RNP1, RRM) containing 3)
- RSPO4 (R-spondin 4)
- S1PR3 (sphingosine-1-phosphate receptor 3)
- SDK1 (sidekick cell adhesion molecule 1)
- SEPTIN11 (septin 11)
- SERHL (serine hydrolase-like (pseudogene))
- SH3PXD2A (SH3 and PX domains 2A)
- SHISA6 (shisa family member 6)
- SLC25A17 (solute carrier family 25 member 17)
- SNAPC3 (small nuclear RNA activating complex polypeptide 3)
- STOX2 (storkhead box 2)
- TBC1D22B (TBC1 domain family member 22B)
- TNFAIP1 (TNF alpha induced protein 1)
- TSHZ2 (teashirt zinc finger homeobox 2)
- UBXN7 (UBX domain protein 7)
- WDSUB1 (WD repeat, sterile alpha motif and U-box domain containing 1)
- ZDHHC21 (zinc finger DHHC-type containing 21)

Predicted targets, score 90 to 100 (20):
- AK5 (adenylate kinase 5)
- ELFN2 (extracellular leucine rich repeat and fibronectin type III domain containing 2)
- FAT3 (FAT atypical cadherin 3)
- FNDC3B (fibronectin type III domain containing 3B)
- GPC5 (glypican 5)
- GTF2E2 (general transcription factor IIE subunit 2)
- HEYL (hes related family bHLH transcription factor with YRPW motif like)
- LGALSL2 (galectin like 2)
- LSAMP (limbic system-associated membrane protein)
- NUTF2 (nuclear transport factor 2)
- PCNX2 (pecanex 2)
- PLXNA4 (plexin A4)
- PSD3 (pleckstrin and Sec7 domain containing 3)
- RTN4RL1 (reticulon 4 receptor like 1)
- SOGA1 (suppressor of glucose, autophagy associated 1)
- STIM2 (stromal interaction molecule 2)
- TEAD1 (TEA domain transcription factor 1)
- TMC5 (transmembrane channel like 5)
- TNFAIP8L1 (TNF alpha induced protein 8 like 1)
- XKR6 (XK related 6)

Transcript models since retired from RefSeq, score 80 or more (62):
- XM_015291533
- XM_015285129
- XM_015276331
- XM_015294103
- XM_015274333
- XM_015288097
- XM_015289359
- XM_015292278
- XM_015294798
- XM_004942264
- XM_015276553
- XM_015276555
- XM_004947880
- XM_015279853
- XM_015280105
- XM_015298736
- XM_015294102
- XM_001234658
- XM_015294747
- XM_015294907
- XM_015298361
- XM_015288343
- XM_001233399
- XM_015276556
- XM_015287606
- XM_015274341
- XM_015279842
- XM_004941065
- XM_015278293
- XM_015294795
- XM_015283962
- XM_015291241
- XM_001235109
- XM_015286162
- XM_015291538
- XM_015294793
- XM_015287605
- XM_015294906
- XM_015288333
- XM_015276013
- XM_015279212
- XM_015287604
- XM_004939428
- XM_015287736
- XM_015291537
- XM_015279338
- XM_015279211
- XM_015279849
- XM_015284671
- XM_015287669
- XM_015291661
- XM_015291531
- XM_015279208
- XM_015279861
- XM_015274336
- XM_015294541
- XM_015288338
- XM_015294540
- XM_015279877
- XM_015280783
- XM_015294105
- XM_004941321

microRNA: gga-miR-6570-3p
